Organism: Mus musculus
Source: Gene Ontology annotations
Aspect: biological process
Further genes annotated only to more specific terms: 585
Evidence codes: IBA biological aspect of ancestor; IEA electronic annotation; IMP mutant phenotype

Genes annotated directly (5):
- Bpgm (2,3-bisphosphoglycerate mutase): acts upstream of or within, IMP PMID:32966787
- Galk1 (galactokinase 1): involved in, IEA
- Galk2 (galactokinase 2): involved in, IEA
- Nudt14 (nudix hydrolase 14): involved in, IBA
- Nudt5 (nudix hydrolase 5): involved in, IBA

GO term: nucleoside phosphate metabolic process
The chemical reactions and pathways involving any phosphorylated nucleoside.
Identifier: GO:0006753
Synonyms: nucleoside phosphate metabolism
Parent terms: is a organophosphate metabolic process; is a nucleobase-containing small molecule metabolic process
Child terms with annotated genes: acyl-CoA metabolic process (96); nucleotide metabolic process (441); nucleoside monophosphate metabolic process (76); nucleoside diphosphate metabolic process (92); purine nucleoside triphosphate metabolic process (207); pyrimidine nucleoside triphosphate metabolic process (26); nucleotide-sugar metabolic process (41); coenzyme A metabolic process (22); nucleoside bisphosphate metabolic process (15); nucleoside phosphate catabolic process (150); nucleoside phosphate biosynthetic process (289)
